Organism: Mus musculus
Source: SMPDB, Enrichment Map gene sets
Note: members projected from human orthologs

Genes (17):
Lipa, Akr1c6, Cyp46a1, Cyp27a1, Ch25h, Acox2, Cyp7a1, Cyp39a1, Slc27a5, Baat, Hsd17b4, Akr1d1, Cyp7b1, Amacr, Hsd3b7, Scp2, Cyp8b1

Pathway: Bile Acid Biosynthesis
Identifier: SMP0000035
